Organism: Homo sapiens
Source: Enrichr library ARCHS4 IDG Coexp
Set type: genes whose expression correlates most with the named gene across public RNA-seq samples
Resource: http://amp.pharm.mssm.edu/archs4

Genes (299):
A2ML1, AADACL2, AADACL3, ABCA12, ADGRF4, ADTRP, AHNAK2, AJUBA, ALDH3B2, ALOX12B, ALOX15B, ALS2CL, ANO1, ANXA8, ANXA8L1, AQP3, AREG, ARHGEF37, ARHGEF4, ARSI, ARTN, ASPRV1, ATP12A, AWAT1, AWAT2,
BICD2, BNC1, BNIPL, C1orf116, C22orf23, CALML3, CALML5, CAPNS2, CARD18, CASP14, CAST, CCDC8, CD109, CD9, CDH1, CDH13, CDH3, CDKN2B, CDS1, CDSN, CELSR1, CERS3, CLDN1, CLTB, CNOT12,
COL16A1, COL17A1, COL7A1, CPA4, CRYBG1, CRYBG2, CST6, CSTA, CTC-518B2.8, CTNNBIP1, CTNND1, CWH43, CXCL14, CYP4F22, DCBLD1, DGAT2L6, DMKN, DSC1, DSC2, DSC3, DSG1, DSG3, DSP, DST, DUOX1,
DUOXA1, DUSP7, EFNB1, EHF, ELOVL4, ENDOU, EPGN, EPPK1, EPS8L1, EVPL, EXT2, FABP5P7, FAM110C, FAM25A, FAM25G, FAT1, FAT2, FERMT1, FGFBP1, FHIP1A, FLG, FLG2, FLNB, FOXN1, FXYD3,
FZD6, GALNT3, GBP6, GJA1, GJB2, GJB3, GJB4, GJB5, GJB6, GLTP, GPR87, GRHL1, GRHL3, GSDMC, HAS3, HEPHL1, HR, HS3ST6, HTRA1, IDE, IFFO2, IGFL3, IGSF3, IL20RB, IL36G,
IL36RN, IRF6, ITGA2, ITGA3, ITGA6, ITGB4, ITGB6, ITPKC, IVL, JAG1, JAG2, JUP, KANK4, KCTD11, KIAA1671, KIF13A, KLF5, KLK10, KLK7, KPLCE, KPRP, KRT1, KRT10, KRT14, KRT16,
KRT16P2, KRT16P3, KRT16P6, KRT17, KRT2, KRT5, KRT6A, KRT6B, KRT6C, KRT75, KRT77, KRT79, KRT9, LAD1, LAMA3, LAMB3, LAMC2, LCE1B, LCE1C, LCE1E, LCE2B, LCE2C, LCE2D, LCE6A, LGALS7,
LGALS7B, LIMA1, LIMK2, LIPK, LIPM, LORICRIN, LPAR3, LPCAT2, LY6D, LY6G6C, LYPD3, MDFI, MICALL1, MMP10, MMP28, MPZL2, MUC15, MYO1B, NCCRP1, NDFIP2, NECTIN1, NECTIN4, NIPAL1, NIPAL2, NRG1,
OVOL1, PERP, PGLYRP3, PGLYRP4, PIK3C2G, PKP1, PKP3, PLA2G4E, PLA2G4F, PLA2R1, PLCH2, PLEK2, PLXNA1, PNLIPRP3, POF1B, PPL, PPP1R13L, PPP1R14C, PROM2, PSAPL1, PTGFRN, PTHLH, PTPRK, RAET1G, RAET1L,
RAPGEFL1, RARG, RASSF10, RHOD, RHOV, RIPK4, RNF39, RORA, ROS1, RPTN, S100A14, S100A16, S100A2, S100A7, S100A7A, SACK1B, SACK1C, SACK1G, SACK1H, SBSN, SCEL, SDC1, SDR16C5, SDR9C7, SEC14L6,
SEMA3C, SEMA3F, SERINC2, SERPINA12, SERPINB12, SERPINB13, SERPINB3, SERPINB4, SFN, SH2D5, SH3PXD2A, SH3RF2, SLC10A6, SLC2A1, SLC2A9, SLC35F3, SLC39A2, SLK, SLPI, SLURP1, SNX33, SPINK5, SPINT1, SPRR1A, SPRR1B,
SPRR2E, SPRR2G, SPRR4, ST6GALNAC2, TACSTD2, TENM2, TFAP2A, TGM1, TINAGL1, TMBIM1, TMEM63B, TMEM79, TMPRSS11D, TMPRSS11E, TMPRSS11F, TNS4, TP63, TRIM29, WFDC5, XG, XKRX, ZBTB7C, ZNF185, ZNF750

Set: CLCA2 IDG ionchannel ARCHS4 coexpression
